GO term: microtubule nucleation
Species: Xenopus laevis
Database: Gene Ontology annotations
Description: The process in which tubulin alpha-beta heterodimers begin aggregation to form an oligomeric tubulin structure (a microtubule seed). Microtubule nucleation is the initiating step in the formation of a microtubule in the absence of any existing microtubules ('de novo' microtubule formation).
Identifier: GO:0007020
Parent terms: is a microtubule cytoskeleton organization; part of microtubule polymerization
Child terms with annotated genes: microtubule nucleation by microtubule organizing center (1)
Aspect: biological process
Evidence codes: IDA direct assay; IEA electronic annotation; ISS sequence or structural similarity

Genes annotated directly (6):
- ckap5.L (cytoskeleton associated protein 5 L homeolog): acts upstream of or within positive effect, IDA PMID:32538784
- clasp1.L (cytoplasmic linker associated protein 1 L homeolog): acts upstream of or within, ISS
- clasp1.S (cytoplasmic linker associated protein 1 S homeolog): acts upstream of or within, ISS
- kif2c.L (kinesin family member 2C L homeolog): acts upstream of or within negative effect, IDA PMID:32538784
- stmn1.L (stathmin 1 L homeolog): acts upstream of or within negative effect, IDA PMID:32538784
- tubg1.L (tubulin gamma 1 L homeolog): acts upstream of or within, IDA PMID:32538784; IEA | involved in, IDA PMID:32538784

Genes annotated directly: acts upstream of or within, IEA (7):
tubg1.S, tubgcp3.L, tubgcp2.L, tubgcp3.S, tubgcp4.S, tubgcp6.L, tubgcp4.L

Further genes annotated to more specific terms (1):
- cep192.L (centrosomal protein 192kDa L homeolog)
